Transplant Rejection
Mus musculus, Rat Genome Database disease ontology annotations

A process in which a transplant recipient's immune system attacks the transplanted organ or tissue. The rejection can be hyperacute (occurring within a few minutes), acute (occurring within days to months), or chronic (occurring over many years).

Identifier: DOID:9004283
Parent terms: is a immune system disease
Child terms with annotated genes: Chronic Allograft Dysfunction (29); Corneal Graft Rejection (4); heart transplant rejection (1); Primary Graft Dysfunction (12)
Evidence codes: IDA direct assay; IEP expression pattern; IMP mutant phenotype; ISO sequence orthology

Genes annotated directly (101):
- Ackr1 (atypical chemokine receptor 1): ISO PMID:11012889
- Acvr2b (activin receptor IIB): treatment, ISO PMID:27732750
- Apoa1 (apolipoprotein A-I): ISO PMID:21730889
- Arrb1 (arrestin, beta 1): ISO PMID:21193245
- Arrb2 (arrestin, beta 2): ISO PMID:21193245
- Bad (BCL2-associated agonist of cell death): treatment, ISO PMID:31828147
- Bag6 (BCL2-associated athanogene 6): susceptibility, ISO PMID:25111513
- Bax (BCL2-associated X protein): treatment, ISO PMID:31828147
- Bcl2 (B cell leukemia/lymphoma 2): treatment, ISO PMID:31828147
- Casp3 (caspase 3): treatment, ISO PMID:31828147
- Ccl2 (C-C motif chemokine ligand 2): IMP PMID:14662900 | susceptibility, ISO PMID:12239249
- Ccl3 (C-C motif chemokine ligand 3): ISO PMID:20688906
- Ccr2 (C-C motif chemokine receptor 2): IMP PMID:14662900
- Ccr5 (C-C motif chemokine receptor 5): ISO PMID:11012889; ISO PMID:23498802 | treatment, ISO PMID:23446583
- Cd274 (CD274 antigen): IMP PMID:14662900
- Cd4 (CD4 antigen): treatment, IMP PMID:11081762; ISO PMID:1704648
- Cd40 (CD40 antigen): disease progression, ISO PMID:15221125 | treatment, ISO PMID:14698004; ISO PMID:21472009
- Cd40lg (CD40 ligand): ISO PMID:10949194; ISO PMID:22948742 | treatment, IMP PMID:15808676; ISO PMID:15016184
- Chrna3 (cholinergic receptor, nicotinic, alpha polypeptide 3): ISO PMID:25121092
- Chrnb4 (cholinergic receptor, nicotinic, beta polypeptide 4): ISO PMID:25121092
- Col1a2 (collagen, type I, alpha 2): ISO PMID:20150539
- Col3a1 (collagen, type III, alpha 1): ISO PMID:20150539
- Csf1 (colony stimulating factor 1 (macrophage)): ISO PMID:11981428; ISO PMID:19196448
- Csf1r (colony stimulating factor 1 receptor): ISO PMID:24056626
- Csf3 (colony stimulating factor 3 (granulocyte)): treatment, ISO PMID:18589159
- Ctla4 (cytotoxic T-lymphocyte-associated protein 4): IMP PMID:12096784; ISO PMID:14551031; ISO PMID:18074399; 1 more | susceptibility, ISO PMID:20940051
- Cxcl10 (C-X-C motif chemokine ligand 10): severity, ISO PMID:28245475
- Cxcr1 (C-X-C motif chemokine receptor 1): ISO PMID:21452410
- Cxcr2 (C-X-C motif chemokine receptor 2): ISO PMID:15840022; ISO PMID:22882432
- Dhodh (dihydroorotate dehydrogenase): treatment, ISO PMID:8443191
- Ece1 (endothelin converting enzyme 1): ISO PMID:10401760
- Entpd1 (ectonucleoside triphosphate diphosphohydrolase 1): IMP PMID:10656876
- Ern1 (endoplasmic reticulum to nucleus signalling 1): treatment, ISO PMID:31828147
- Ezh2 (enhancer of zeste 2 polycomb repressive complex 2 subunit): treatment, ISO PMID:27784285
- Fasl (Fas ligand): ISO PMID:10357921
- Fcgr3 (Fc receptor, IgG, low affinity III): treatment, ISO PMID:10762218
- Foxp3 (forkhead box P3): IEP PMID:21199671; ISO PMID:17414718 | treatment, IEP PMID:28457422
- Gfer (growth factor, augmenter of liver regeneration): ISO PMID:22819311
- Got2 (glutamatic-oxaloacetic transaminase 2, mitochondrial): treatment, ISO PMID:28596681
- Gstt1 (glutathione S-transferase, theta 1): ISO PMID:20348973
- H2-Ab1 (histocompatibility 2, class II antigen A, beta 1): ISO PMID:1547813
- H2-M2 (histocompatibility 2, M region locus 2): treatment, ISO PMID:9233694
- H2-Q4 (histocompatibility 2, Q region locus 4): treatment, ISO PMID:9233694
- Havcr1 (hepatitis A virus cellular receptor 1): ISO PMID:23435265
- Havcr2 (hepatitis A virus cellular receptor 2): ISO PMID:22172823; ISO PMID:24508263
- Hspd1 (heat shock protein 1 (chaperonin)): ISO PMID:23953577
- Ifng (interferon gamma): IDA PMID:22564629
- Ikbkb (inhibitor of kappaB kinase beta): ISO PMID:19249479 | treatment, ISO PMID:20500684
- Il10 (interleukin 10): treatment, IDA PMID:22564629; ISO PMID:17275523; ISO PMID:23870834
- Il13 (interleukin 13): ISO PMID:17532783 | treatment, ISO PMID:17331844; ISO PMID:17902182
- Il15 (interleukin 15): ISO PMID:17532783
- Il17a (interleukin 17A): IMP PMID:20651239; ISO PMID:21043049 | treatment, ISO PMID:23429965
- Il18 (interleukin 18): ISO PMID:21962809
- Il18bp (interleukin 18 binding protein): ISO PMID:21962809
- Il1b (interleukin 1 beta): ISO PMID:22663993 | severity, ISO PMID:8094579
- Il1rn (interleukin 1 receptor antagonist): treatment, ISO PMID:9175817
- Il2 (interleukin 2): IDA PMID:22564629; IMP PMID:18089405 | treatment, ISO PMID:3291556
- Il21 (interleukin 21): ISO PMID:23656167
- Il2rb (interleukin 2 receptor, beta chain): ameliorates, IMP PMID:9293878
- Il5 (interleukin 5): treatment, ISO PMID:11267027
- Il7 (interleukin 7): ISO PMID:17532783
- Itga4 (integrin alpha 4): treatment, IMP PMID:9721793
- Kdr (kinase insert domain protein receptor): IMP PMID:22997228
- Kit (Kit proto-oncogene receptor tyrosine kinase): ISO PMID:9862859
- Klrk1 (killer cell lectin-like receptor subfamily K, member 1): ISO PMID:20306467
- Lgals9 (lectin, galactose binding, soluble 9): ameliorates, ISO PMID:25218666
- Lta (lymphotoxin A): ISO PMID:8356596 | treatment, ISO PMID:2338821
- Mmp3 (matrix metallopeptidase 3): ISO PMID:22845765
- Muc2 (mucin 2): ISO PMID:12717211
- Muc4 (mucin 4): ISO PMID:12717211
- Myc (Myc proto-oncogene, bHLH transcription factor): ISO PMID:22149555
- Nfkbia (nuclear factor of kappa light polypeptide gene enhancer in B cells inhibitor, alpha): treatment, IEP PMID:19399405; ISO PMID:31828147
- Nos3 (nitric oxide synthase 3, endothelial cell): treatment, ISO PMID:29218089
- Nppa (natriuretic peptide type A): treatment, ISO PMID:23826817
- Nr3c1 (nuclear receptor subfamily 3, group C, member 1): ISO PMID:10959477
- Pdcd1 (programmed cell death 1): IMP PMID:17198268; IMP PMID:17489865 | severity, ISO PMID:21518556
- Pdgfd (platelet-derived growth factor, D polypeptide): ISO PMID:19213942
- Pdgfrb (platelet derived growth factor receptor, beta polypeptide): ISO PMID:10458478
- Pin1 (peptidyl-prolyl cis/trans isomerase, NIMA-interacting 1): ISO PMID:17311089
- Plat (plasminogen activator, tissue): susceptibility, ISO PMID:11423054
- Plau (plasminogen activator, urokinase): ISO PMID:14531820
- Prrc2a (proline-rich coiled-coil 2A): susceptibility, ISO PMID:25111513
- Psmb9 (proteasome (prosome, macropain) subunit, beta type 9 (large multifunctional peptidase 2)): severity, ISO PMID:22834313
- Rapgef3 (Rap guanine nucleotide exchange factor (GEF) 3): treatment, ISO PMID:18178058
- Rela (Rela proto-oncogene, NFKB subunit): treatment, ISO PMID:31828147
- Relb (Relb proto-oncogene, NFKB subunit): treatment, ISO PMID:23196258
- Sell (selectin, lymphocyte): ISO PMID:11095659
- Slc5a7 (solute carrier family 5 (choline transporter), member 7): ISO PMID:19201987
- Spi1 (Spi-1 proto-oncogene): treatment, ISO PMID:24282365
- Stat4 (signal transducer and activator of transcription 4): ISO PMID:21237270
- Tbx21 (T-box 21): treatment, ISO PMID:25218666
- Tbxa2r (thromboxane A2 receptor): ISO PMID:7964472
- Tlr2 (toll-like receptor 2): IMP PMID:20038715; IMP PMID:22042224; ISO PMID:20090572; 1 more
- Tlr4 (toll-like receptor 4): IMP PMID:20038715; IMP PMID:20642685
- Tlr9 (toll-like receptor 9): susceptibility, ISO PMID:22251233
- Tnf (tumor necrosis factor): ISO PMID:2038191; ISO PMID:8094579 | treatment, ISO PMID:2338821
- Tnfrsf1b (tumor necrosis factor receptor superfamily, member 1b): ISO PMID:19298452
- Tpmt (thiopurine methyltransferase): ISO PMID:24121523
- Tpo (thyroid peroxidase): ISO PMID:19506389
- Traf2 (TNF receptor-associated factor 2): treatment, ISO PMID:31828147
- Xdh (xanthine dehydrogenase): treatment, ISO PMID:24768926

Further genes annotated to more specific terms (30):
Mtor, Ager, Fto, Senp1, Glcci1, Vcam1, Epas1, Gpx3, Selp, Ccn2, Hnrnpk, Pdgfa, Alb, Pdgfra, Pdgfb, Aco1, Cs, C3, Clu, Serpine1, Gata2, Mmp7, Pf4, Kcnn4, Icam1,
Hmgb1, Pparg, F7, F3, Npy
